fibrous ring of heart morphogenesis
Gallus gallus, Gene Ontology annotations

The developmental process by which a fibrous ring of heart is generated and organized.

Identifier: GO:1905285
Synonyms: anulus fibrosus of heart morphogenesis
Parent terms: is a tissue morphogenesis
Aspect: biological process
Evidence codes: IEA electronic annotation

Genes annotated directly (1):
- BMPR1A (bone morphogenetic protein receptor type 1A): involved in, IEA
